Organism: Homo sapiens
Source: DisGeNET, curated associations
Class: Disease or Syndrome

Associated genes (7):
- GJB3 (gap junction protein beta 3): score 0.90; CLINGEN, CTD, GENOMICS_ENGLAND, ORPHANET; 17 papers
- GJB4 (gap junction protein beta 4): score 0.67; GENOMICS_ENGLAND, ORPHANET; 2 papers
- GJA1 (gap junction protein alpha 1): score 0.33; ORPHANET; 1 papers
- KDSR (3-ketodihydrosphingosine reductase): score 0.31; ORPHANET; 1 papers
- KRT83 (keratin 83): score 0.31; ORPHANET; 1 papers
- LORICRIN (loricrin cornified envelope precursor protein): score 0.31; ORPHANET; 0 papers
- TRPM4 (transient receptor potential cation channel subfamily M member 4): score 0.31; ORPHANET; 1 papers

Disease: Erythrokeratodermia variabilis
UMLS: C0265961
